# antagonizes

Organism: Homo sapiens
Source: Harmonizome dataset GeneRIF Biological Term Annotations
Set type: biological term
Association: gene-biological term associations from literature-supported statements describing functions of genes
Measurement: association by literature curation

Genes (197):
MIR26A1, CTNNB1, MCL1, ESR1, CNTROB, SMAD5, FOXO3, MAPK14, PA2G4, ALB, SERPINA1, NR1I3, ISG15, ATP2A2, SKIL, WNT5A, MAPT, AKT3, GLI1, KLF6, MAPK1, NPPB, STEAP4, BAX, SKA2,
NEK2, NR2F2, PPARD, CAPN2, ID2, GLRA1, DR1, MAPK12, SIRT3, USP2, EDN1, TAB1, ATF6, MUC1, ANGPTL2, PTEN, PTK6, NR1H3, KNG1, CALCA, TPT1, INHBA, EZH2, GOLPH3, RBM5,
HNRNPC, SOD1, SOCS3, SMAD3, PER2, USP7, CYP3A4, AKT1, PDCD6IP, WNT3A, ATP2A1, DICER1, BCL2, SMARCA1, CASP1, SKA3, BMP2, NCOA2, NOTCH1, SKA1, PYM1, MMP2, FBXW7, NLK, FTH1,
CREB1, MAPK3, EIF4EBP1, ANGPT1, SLPI, RBM6, VEGFA, TRABD2A, TP53, LRP5, BST2, SAR1A, BCL2L11, IL1B, KIF11, PSMD10, YAP1, SMAD6, ROR2, SYK, THRA, NKD2, RAP1A, CCDC88A, YY2,
CX3CL1, SAR1B, PML, RAC1, SRSF11, RPL29, CCND1, MIR155, LGALS1, ERBB4, SMAD1, E2F1, ZGPAT, REST, STIM1, GNRH1, ZC3H12A, CNN1, SAMD9, ALS2, ARAF, MIR34A, ETV4, CRK, JUN,
ANGPT2, MDM2, ACTN4, EGFR, MTDH, PIK3CG, AURKB, GLI2, BBC3, SRSF2, GAS6, DAXX, CAV1, NODAL, CDKN1B, ITGA4, WWOX, EFCAB6, FGF1, NCOA1, HEXIM1, DKK4, MYB, PEA15, SOX9,
SRC, HIF1A, SRSF5, RB1, MYC, NOS2, HTATIP2, HNF4A, LRP6, LEMD3, TNFSF10, IFNB1, LRIG1, HBEGF, PTN, GOLPH3L, SMAD2, BTG2, MYO18A, RHOA, CEBPA, TGFB1, RHOB, MBD1, CARTPT,
CEBPB, KIF15, PARK7, RBM10, G6PD, TNFRSF1A, PRKCD, SIN3A, TCF7L2, GPER1, DVL1, YY1, DVL2, DMTF1, HSPB2, IFIT1, NRP2, PTPN6, DACT1, BCR, TGFBR2, SMAD7
